Disease: mitochondrial DNA depletion syndrome-21
Species: Caenorhabditis elegans
Database: Alliance of Genome Resources disease annotations
Description: A mitochondrial DNA depletion syndrome that is characterized by ptosis, ophthalmoparesis, and myopathic limb weakness, as well as variable hepatopathy and altered T-lymphocyte profiles and that has material basis in homozygous or compound heterozygous mutation in the GUK1 gene, which encodes guanylate kinase-1, on chromosome 1q42.
Identifier: DOID:0051029
Synonyms: MTDPS21
Parent terms: is a mitochondrial DNA depletion syndrome
Evidence codes: IEA electronic annotation

Associated genes (1):
- guk-1 (guanylate kinase): implicated via orthology, IEA based on GUK1 (Hsa)
